familial adult myoclonic epilepsy 3
Saccharomyces cerevisiae S288C, Alliance of Genome Resources disease annotations

A familial adult myoclonic epilepsy characterized by onset between 10 and 40 years of age of cortical tremor, mainly affecting the hands and voice that has material basis in a heterozygous 5-bp repeat expansion in the MARCHF6 gene on chromosome 5p15.2.

Identifier: DOID:0111695
Synonyms: FAME3; familial cortical myoclonic tremor and epilepsy 3; familial cortical myoclonic tremor with epilepsy 3; FCMTE3
Parent terms: is a autosomal dominant disease; is a familial adult myoclonic epilepsy
Evidence codes: IEA electronic annotation

Associated genes (1):
- SSM4 (E3 ubiquitin-protein ligase SSM4): implicated via orthology, IEA based on MARCHF6 (Hsa)
